# histone H4R3 methyltransferase activity

Organism: Xenopus laevis
Source: Gene Ontology annotations
Aspect: molecular function
Evidence codes: IDA direct assay; IEA electronic annotation; ISS sequence or structural similarity

Catalysis of the reaction: S-adenosyl-L-methionine + (histone H4)-arginine (position 3) = S-adenosyl-L-homocysteine + (histone H4)-N-methyl-arginine (position 3). This reaction is the addition of a methyl group to the arginine residue at position 3 of histone H4, producing histone H4R3me.

Genes annotated directly (6):
- prmt1.L (protein arginine methyltransferase 1 L homeolog): enables, ISS
- prmt1.S (protein arginine methyltransferase 1 S homeolog): enables, ISS
- prmt5.L (protein arginine methyltransferase 5 L homeolog): enables, IEA
- prmt5.S (protein arginine methyltransferase 5 S homeolog): enables, IDA PMID:23451136; ISS; IEA
- prmt6.S (protein arginine methyltransferase 6 S homeolog): enables, ISS
- prmt7.L (protein arginine methyltransferase 7 L homeolog): enables, ISS; IEA

Identifier: GO:0044020
Synonyms: histone H4KR3 methylation; histone H4R3 arginine methylase activity; histone methylase activity (H4-R3 specific); histone methyltransferase activity (H4-R3 specific); histone-arginine N-methyltransferase activity (H4-R3 specific)
Parent terms: is a protein-arginine N-methyltransferase activity; is a histone H4 methyltransferase activity
